NFX1 (nuclear transcription factor, X-box binding 1)
Homo sapiens, ChEA3 tissue library, muscle

Content: genes co-expressed with the factor in samples of this tissue

Co-expressed genes (300):
CMSS1 FAM47E AKR1B15 ERVW-1 RP11-286N22.8 HYKK C4BPB SLC14A2 FAM221A RP11-307A17.2 TSEN2 TMEM236 TPH2 CCDC30 GOLGA2P5 MTO1 CTD-2554C21.2 RPAP2 NOPCHAP1 SPATA6L SZT2 SSTR2 ZNF493 C12orf76 OLA1P3
KIR3DX1 CCDC125 TEX9 ZNF471 FBXO15 MCF2L2 CYB5R5 ATP9B RPS6KA5 POU5F2 RP11-124L9.2 GLB1L3 SLFN12L ZNF562 PLEKHD1 INO80C ZNF670-ZNF695 RP11-386I23.1 FAM228B ZNF445 ZNF506 FRK PDE6A KLF8 AC008072.1
ZNF200 SLC27A5 CYP3A5 CATSPER2 TMC2 ADAM32 CYB5R4 EFCAB3 GSTO2 HLA-DQA1 GALR1 SHPRH SLC35E3 RDH16 ARHGAP15 RP11-536C10.3 RP11-455G16.1 ATXN3 IKZF3 HINFP AL023806.1 IGFL4 HELB LCLAT1 KLRD1
CFAP69 FAM241A ZSCAN30 UNC80 MTRFR TIGD1 KYNU TCF23 NXNL2 IGSF6 ZNF519 ANKLE1 NPFFR1 TMEM192 KIAA1328 STK33 RP11-74M13.4 CLN5 C2orf81 NIBAN3 ITK RP11-169L17.3 ZNF793 FCRL5 RBM28
ZNF527 TOGARAM2 PGBD2 ADGRF1 CTCFL OR7D2 COL28A1 ZNF26 ZNF19 HTRA4 HCAR1 WHAMMP2 SIGLEC8 ZNF37A ACSM2A FMO5 WDPCP INTU FGF13 TTC7B SCART1 PPP5D1P RP11-10O17.1 CHP2 OPHN1
CA5A ZNF347 RP11-111M22.2 KPNA5 FSIP2 CEP43 RASEF B4GALNT2 RP11-9J18.1 BCAS3 TCAF2 TFAP4 KCNB1 RPH3A APOL4 IYD ZNF429 DELEC1 UGT1A1 SULT1C5P NPAP1 TESPA1 ZDHHC15 ZC3H11D TRAPPC3L
KIF6 CCDC122 TTC34 PARP15 ADAMTSL3 ALG11 LINC02898 KLHL6 WHAMMP3 ANXA13 PATE4 CASP10 NWD1 RP11-226E21.4 CAPS2 ZNF780A ASTN2 ZNF480 ZNF101 GABPB2 RP11-47I22.4 PDZD9 ZC3H12D MIPOL1 WTIP
ZBTB25 LRRC57 KIAA2012 RP11-484L7.2 WDR31 ABCC9 ORC4 METTL21A CDKL5 ADH4 NEDD4 REDIC1 ZNF891 RP11-646I6.3 SULT1B1 EYS CHST12 TMEM212 CCDC144A ZNF717 RP1-76C18.1 C12orf60 CCDC169 SHC4 ZNF280D
ZNF713 ZKSCAN3 POTEC PCDHA4 SPEF2 SFXN2 ZNF7 GFOD2 SRD5A1 RPS6KL1 FOXL2NB NCMAP SLC6A20 ACSF3 AL354822.1 EPPIN POU2AF1 DLEU1 GPLD1 ACBD7 REL SFT2D2 ASB3 AMN1 SLC37A2
MAPKAPK5 HSD17B2 STARD8 RNF125 C4orf36 LY9 B3GAT1 CATSPERG SACK1F SLC22A25 DPY19L2P2 ANKRD36BP2 ABHD12B PDE12 ZBTB8B XRCC2 LAIR1 BORCS8 LRRTM4 FBXO48 CLLU1 PLPP2 ZNF37BP SCG3 WDR93
CECR7 SERPINA10 C15orf40 SPP2 RP11-749H20.3 HLA-L RP5-1000K24.2 ACSM2B BLOC1S6 LRRC74B ACSBG1 SPN LRRK1 RILPL2 PEX26 BCL2L14 AC024560.3 FTO HTN1 RP11-308D16.2 GOLGA8R SCN1A NANOGP1 AP002962.1 ODF2L
CD226 TSPAN10 PRDM7 MED9 CYP46A1 CCDC144BP UTS2B IQCF3 CAPS SCAI PXMP4 MOBP ZNF490 DISP2 KCNV1 CCDC148 DDHD1 MAB21L3 RP11-153M7.3 FAM227A CRYBB2P1 SH2D3A FRRS1L CFAP54 EFCAB12
